GO term: positive regulation of membrane repolarization during ventricular cardiac muscle cell action potential
Species: Canis lupus familiaris
Database: Gene Ontology annotations
Description: Any process that activates or increases the frequency, rate or extent of membrane repolarization during ventricular cardiac muscle cell action potential.
Identifier: GO:1905026
Synonyms: up regulation of membrane repolarization during ventricular cardiac muscle cell action potential; up-regulation of membrane repolarization during ventricular cardiac muscle cell action potential; upregulation of membrane repolarization during ventricular cardiac muscle cell action potential
Parent terms: is a regulation of membrane repolarization during ventricular cardiac muscle cell action potential; is a positive regulation of membrane repolarization during cardiac muscle cell action potential
Regulates: positively regulates membrane repolarization during ventricular cardiac muscle cell action potential
Aspect: biological process
Evidence codes: IEA electronic annotation

Genes annotated directly (1):
- RNF207 (ring finger protein 207): involved in, IEA
